Set: protein kinase activator activity (GO:0030295)
Species: Caenorhabditis elegans
Database: WormEnrichr library GO Molecular Function AutoRIF
Set type: genes linked to the term through PubMed papers that mention both

Genes (54):
- egl-1 (Programmed cell death activator egl-1)
- dgk-1 (Diacylglycerol kinase)
- pop-1 (Protein pop-1)
- bas-1 (Aromatic-L-amino-acid decarboxylase)
- lin-45 (Raf homolog serine/threonine-protein kinase)
- sir-2.1 (NAD-dependent protein deacetylase sir-2.1)
- noca-1 (Non-centrosomal microtubule array protein 1)
- med-1 (GATA-type domain-containing protein)
- egl-30 (Guanine nucleotide-binding protein subunit alpha)
- fzr-1 (Fizzy-related protein homolog)
- daf-16 (Forkhead box protein O)
- ser-7 (G-protein coupled receptors family 1 profile domain-containing protein)
- skn-1 (BZIP domain-containing protein;Protein skinhead-1)
- air-2 (Aurora/IPL1-related protein kinase 2)
- tph-1 (Biopterin-dependent aromatic amino acid hydroxylase family profile domain-containing protein)
- pkc-1 (Protein kinase C;Protein kinase C-like 1B)
- jun-1 (BZIP domain-containing protein;Transcription factor jun-1)
- pmk-1 (Mitogen-activated protein kinase pmk-1)
- rga-2 (Rho GTPase-activating protein 20)
- atf-2 (Transcription factor atf-2)
- mom-4 (Mitogen-activated protein kinase kinase kinase mom-4)
- atf-7 (Transcription factor atf-7)
- rhgf-2 (DH domain-containing protein)
- ser-4 (G-protein coupled receptors family 1 profile domain-containing protein)
- kgb-1 (GLH-binding kinase 1)
- rho-1 (Ras-like GTP-binding protein rhoA)
- lin-35 (Retinoblastoma-like protein homolog lin-35)
- mel-11 (cGMP-dependent protein kinase interacting domain-containing protein)
- pek-1 (Eukaryotic translation initiation factor 2-alpha kinase pek-1)
- gpdh-1 (Glycerol-3-phosphate dehydrogenase)
- plp-1 (Transcriptional activator plp-1)
- cdc-42 (Cell division control protein 42 homolog)
- cccp-1 (CARD domain-containing protein)
- mev-1 (Succinate dehydrogenase cytochrome b560 subunit, mitochondrial)
- spat-1 (Protein aurora borealis)
- mrck-1 (Serine/threonine-protein kinase mrck-1;non-specific serine/threonine protein kinase)
- pph-5 (Serine/threonine specific protein phosphatases domain-containing protein;Serine/threonine-protein phosphatase 5)
- fos-1 (Transcription factor fos-1)
- lit-1 (Serine/threonine kinase NLK)
- end-1 (GATA-type domain-containing protein)
- let-23 (Receptor tyrosine-protein kinase let-23;receptor protein-tyrosine kinase)
- max-2 (Serine/threonine-protein kinase max-2;non-specific serine/threonine protein kinase)
- wrm-1 (Armadillo repeat-containing protein wrm-1)
- fem-2 (Protein phosphatase fem-2)
- xbp-1 (X-box-binding protein 1)
- hsp-4 (Endoplasmic reticulum chaperone BiP homolog;Heat shock 70 kDa protein D)
- pak-1 (Serine/threonine-protein kinase pak-1)
- cyd-1 (G1/S-specific cyclin-D)
- cdk-4 (Cyclin-dependent kinase 4 homolog)
- cat-4 (GTP cyclohydrolase 1)
- let-502 (Rho-associated protein kinase let-502)
- let-60 (Ras protein let-60)
- mod-5 (Transporter)
- egl-8 (1-phosphatidylinositol 4,5-bisphosphate phosphodiesterase;1-phosphatidylinositol 4,5-bisphosphate phosphodiesterase beta egl-8;Phosphoinositide phospholipase C)
